# fatty acyl-[ACP] hydrolase activity

Organism: Bos taurus
Source: Gene Ontology annotations
Aspect: molecular function
Evidence codes: IEA electronic annotation

Catalysis of the reaction: a fatty acyl-[ACP] + H2O = a fatty acid + H+ + holo-[acyl-carrier protein].

Genes annotated directly (2):
- FASN (fatty acid synthase): enables, IEA
- OLAH (oleoyl-ACP hydrolase): enables, IEA

Identifier: GO:0016297
Synonyms: acyl-[acyl-carrier protein] hydrolase activity; acyl-[acyl-carrier-protein] hydrolase activity; acyl-ACP hydrolase activity; acyl-ACP thioesterase activity
Parent terms: is a thiolester hydrolase activity
